glyoxylate catabolic process
Aspergillus nidulans FGSC A4, Gene Ontology annotations

The chemical reactions and pathways resulting in the breakdown of glyoxylate, the anion of glyoxylic acid, HOC-COOH.

Identifier: GO:0009436
Synonyms: glyoxylate breakdown; glyoxylate catabolism; glyoxylate degradation
Parent terms: is a aldehyde catabolic process; is a glyoxylate metabolic process; is a monocarboxylic acid catabolic process
Aspect: biological process
Evidence codes: IBA biological aspect of ancestor; IEA electronic annotation

Genes annotated directly (2):
- ANIA_01342 (alanine--glyoxylate transaminase): involved in, IBA
- ANIA_05030 (D-mandelate dehydrogenase-like dehydrogenase): involved in, IEA
